Gene list: Increased Circulating Chloride Level (MP:0003019)
Species: Mus musculus
Database: Enrichr library KOMP2 Mouse Phenotypes 2022
Set type: genes associated with a phenotype
Resource: https://www.mousephenotype.org/

Genes (69):
Adgrb1, Aff3, Ajap1, Aqp6, Arl4a, Atrip, Baz1b, Bhlhe40, Brms1, C1qa, Cacna1i, Camsap3, Carf, Cbx6, Cdca5, Cdca8, Cdh23, Cdkn1b, Chtf18, Cisd1, Cish, Clvs1, Dach1, Dbn1, Dcx,
Dnajc14, Ehd1, Eif4g1, Elmod1, Entpd1, Ermp1, Fbxl3, Gad2, Gimap6, Gys2, Herc1, Htr7, Ift20, Ing4, Izumo1r, Kif1b, Kifbp, Kmt5b, Knop1, Macir, Mcrs1, Mdk, Mtif3, Myl12b, Myo7b,
Mysm1, Nes, Ppie, Rbmx, Rnf7, Sesn3, Slc29a3, Acat2, Spmap2l, Sympk, Tenm4, Tmem237, Tppp, Traf2, Tyro3, Ufl1, Ush1c, Usp20, Zbtb4
